MP_AXONAL_SPHEROIDS
Mus musculus, MSigDB 2026.2.Mm, Mammalian Phenotype Ontology

focal 10-50 micron diameter swellings of axons, which are sometimes, but not always, terminal endbulbs, and are filled with disorganized neurofilaments, tubules, organelles or multi-lamellar inclusions

Exact source: MP:0010047

Members (18):
1600014C10Rik, Ap5z1, Csf1r, Dock3, Dst, Epg5, Fuca1, Galc, Gnptab, Matr3, Mtcl1, Ndufs4, Npc1, Pla2g6, Plp1, Psap, Pycr2, Tecpr2
